Organism: Dictyostelium discoideum
Source: Gene Ontology annotations
Aspect: biological process
Evidence codes: IMP mutant phenotype

Genes annotated directly (1):
- DDB_G0270338 (histone deacetylase family protein): acts upstream of or within, IMP PMID:19576222

Further genes annotated to more specific terms (74):
- acaA (adenylate cyclase)
- acbA (acyl-CoA binding protein)
- acgA (adenylate cyclase)
- amdA (AMP deaminase)
- amtA (ammonium transporter)
- aprA (PhoPQ-activated pathogenicity-related protein)
- atg1 (ULK family protein kinase)
- atg5 (autophagy protein 5)
- atg6A (autophagy protein 6)
- atg7 (E1-like enzyme family protein)
- atg8 (autophagy protein 8)
- cdk5 (CDK family protein kinase)
- chcA (clathrin heavy chain)
- cnrN (C2 tensin-type domain-containing protein)
- colB (Cna B-type domain-containing protein)
- cotA (spore coat protein sp96)
- cotB (spore coat protein SP70)
- cotC (spore coat protein SP60)
- cotD (spore coat protein SP75)
- cotE (spore coat protein)
- crlA (G-protein-coupled receptor family protein)
- CRTF (transcription factor)
- cudA (hypothetical protein)
- D7 (hypothetical protein)
- dagA (PH domain-containing protein)
- dcsA (UDP-glucose:1,4-beta-D-glucan 4-beta-D-glucosyltransferase)
- DDB_G0268168 (hypothetical protein)
- DDB_G0276395 (Arf GTPase activating protein)
- DDB_G0279541 (hypothetical protein)
- DDB_G0279649 (Arf GTPase activating protein)
- DDB_G0283555 (hypothetical protein)
- DDB_G0287769 (hypothetical protein)
- DDB_G0289517 (hypothetical protein)
- dhkA (HisK family protein kinase)
- dimA (hypothetical protein)
- dmtA (O-methyltransferase family 2 protein)
- dnmA (DNA -methyltransferase)
- dokA (histidine kinase)
- epnA (hypothetical protein)
- fbxA (F-box-containing protein)
- gcsA (gamma glutamylcysteine synthetase)
- gpaD (G-protein subunit alpha 4)
- grlA (G-protein-coupled receptor family 3 protein 1)
- grlJ (G-protein-coupled receptor family 3 protein 9)
- gskA (GSK family protein kinase)
- hipA (ENTH domain-containing protein)
- iptA (hypothetical protein)
- midA (DUF185 family protein)
- noxA (flavocytochrome b large subunit)
- noxB (flavocytochrome b large subunit)
- noxC (flavocytochrome b large subunit)
- pgtB (hypothetical protein)
- pgtC (hypothetical protein)
- pkaC (PKA family protein kinase)
- pkaR (protein kinase A regulatory subunit)
- ppk1 (poly P kinase)
- pslA (hypothetical protein)
- pspB (prespore protein)
- pspD (spore coat protein SP87)
- psvA (prespore vesicle protein)
- pyk4 (CZAK family protein kinase)
- rbrA (C3HC4-type zinc finger-containing protein)
- rdeA (Hpt domain-containing protein)
- regA (cAMP phosphodiesterase)
- rgaA (IQGAP-related protein)
- sglA (S1P lyase)
- sigD (spore coat protein)
- splA (CZAK family protein kinase)
- srfA (MADS-box transcription factor)
- srsA (starvation responsive small protein)
- trap1 (heat shock protein Hsp90 family protein)
- triA (BTB/POZ domain-containing protein)
- yelA (initiation factor eIF-4 gamma middle domain-containing protein)
- zakA (CZAK family protein kinase)

GO term: sporulation
The process whose specific outcome is the progression of a spore over time, from its initiation to the mature structure. A spore is a structure that can be used for dissemination, for survival of adverse conditions because of its heat and desiccation resistance, and/or for reproduction.
Identifier: GO:0043934
Parent terms: is a developmental process
Child terms with annotated genes: sporulation resulting in formation of a cellular spore (74)
